Organism: Mus musculus
Source: Rat Genome Database disease ontology annotations
Evidence codes: IAGP association of genotype and phenotype; ISO sequence orthology

Genes annotated directly (1):
- F11: IAGP from MouseDO; ISO from CTD; ISO from OMIM; 4 more

Disease: factor XI deficiency
A hemophilia that is characterized by deficiency of factor XI clotting factor and mild prolonged bleeding, especially of mucosal sites following trauma, and has material basis in homozygous, compound heterozygous, or heterozygous mutation of the coagulation factor XI gene of chromosome 4q35.2.
Identifier: DOID:2229
Synonyms: congenital factor XI deficiency; F11 deficiency; F11-RELATED CONDITION; factor XI deficiencies; hemophilia C; hereditary factor XI deficiency disease
Parent terms: is a autosomal genetic disease; is a hemophilia; is a hemorrhagic disease; is a Inherited Blood Coagulation Disease; is a Coagulation Protein Disorders
